GO term: negative regulation of smoothened signaling pathway involved in dorsal/ventral neural tube patterning
Species: Bos taurus
Database: Gene Ontology annotations
Description: Any process that stops, prevents or reduces the frequency, rate or extent of smoothened signaling pathway involved in dorsal/ventral neural tube patterning.
Identifier: GO:1901621
Synonyms: down regulation of hedgehog signaling pathway involved in dorsal/ventral neural tube patterning; down regulation of hh signaling pathway involved in dorsal/ventral neural tube patterning; down regulation of smoothened signaling pathway involved in dorsal/ventral neural tube patterning; down regulation of smoothened signalling pathway involved in dorsal/ventral neural tube patterning; down-regulation of hedgehog signaling pathway involved in dorsal/ventral neural tube patterning; down-regulation of hh signaling pathway involved in dorsal/ventral neural tube patterning
Parent terms: is a negative regulation of smoothened signaling pathway; is a regulation of smoothened signaling pathway involved in dorsal/ventral neural tube patterning
Regulates: negatively regulates smoothened signaling pathway involved in dorsal/ventral neural tube patterning
Aspect: biological process
Evidence codes: ISS sequence or structural similarity

Genes annotated directly (1):
- GPR161 (G protein-coupled receptor 161): involved in, ISS
